Organism: Mus musculus
Source: Alliance of Genome Resources curated wild-type expression
Aspect: anatomical structure

Genes expressed here (31):
- Fgf9 (fibroblast growth factor 9): (TS17, RNA in situ) PMID:10474167
- Kcnk3 (potassium channel, subfamily K, member 3): (TS26, immunohistochemistry) PMID:16145663; (TS21, immunohistochemistry) PMID:16145663; 1 more
- Myl7 (myosin, light polypeptide 7, regulatory): (TS23, immunohistochemistry) PMID:29444209; (TS21, immunohistochemistry) PMID:29444209; 1 more
- Shroom3 (shroom family member 3): (TS22, knock-in reporter) PMID:40920782; (TS28, knock-in reporter) PMID:40920782
- Mest (mesoderm specific transcript): (TS20, RNA in situ) PMID:12242721; (TS22, RNA in situ) PMID:12242721; 2 more
- Ccnd2 (cyclin D2): (TS22, immunohistochemistry) PMID:19401331
- Dmpk (dystrophia myotonica-protein kinase): (TS22, RNA in situ) PMID:15598648
- Meox2 (mesenchyme homeobox 2): (TS20, RNA in situ) PMID:9118475; (TS21, immunohistochemistry) PMID:9118475; 1 more
- Fn1 (fibronectin 1): (TS20, immunohistochemistry) PMID:21668976
- Actn2 (actinin alpha 2): (TS17, immunohistochemistry) PMID:23351706; (TS20, immunohistochemistry) PMID:23351706
- Sema6d (sema domain, transmembrane domain (TM), and cytoplasmic domain, (semaphorin) 6D): (TS17, RNA in situ) PMID:14977921
- Ednra (endothelin receptor type A): (TS19, RNA in situ) PMID:25050930; (TS22, RNA in situ) PMID:25050930
- Bmp10 (bone morphogenetic protein 10): (TS19, RNA in situ) PMID:23314057; (TS20, immunohistochemistry) PMID:29444209; 3 more
- Gja1 (gap junction protein, alpha 1): (TS23, immunohistochemistry) PMID:12619874; (TS19, RNA in situ) PMID:25050930; 1 more
- Pcna (proliferating cell nuclear antigen): (TS21, immunohistochemistry) PMID:17822691
- Vcan (versican): (TS21, RNA in situ) PMID:9734475; (TS19, RNA in situ) PMID:9734475
- Foxc1 (forkhead box C1): (TS23, RNA in situ) PMID:10474162; (TS21, RNA in situ) PMID:10474162
- Meis1 (Meis homeobox 1): (TS24, knock-in reporter) PMID:39691060
- Hexim1 (hexamethylene bis-acetamide inducible 1): (TS21, immunohistochemistry) PMID:18079413
- Ddc (dopa decarboxylase): (TS23, immunohistochemistry) PMID:34239874
- Tnni3 (troponin I, cardiac 3): (TS17, immunohistochemistry) PMID:24623077
- Sema3a (sema domain, immunoglobulin domain (Ig), short basic domain, secreted, (semaphorin) 3A): (TS20, knock-in reporter) PMID:29403069; (TS26, knock-in reporter) PMID:29403069; 1 more
- Nppa (natriuretic peptide type A): (TS23, immunohistochemistry) PMID:34239874; (TS23, RNA in situ) PMID:23314057; 1 more
- Ntn1 (netrin 1): (TS22, knock-in reporter) PMID:40578544; (TS19, RNA in situ) PMID:40578544; 6 more
- Gja5 (gap junction protein, alpha 5): (TS19, RNA in situ) PMID:23314057; (TS19, RNA in situ) PMID:25050930; 6 more
- Kmt5b (lysine methyltransferase 5B): (TS19, RNA in situ) PMID:36897941
- Naca (nascent polypeptide-associated complex alpha polypeptide): (TS17, RNA in situ) PMID:21071677; (TS20, RNA in situ) PMID:21071677
- Des (desmin): (TS22, immunohistochemistry) PMID:25190801
- Rnf4 (ring finger protein 4): (TS23, knock-in reporter) PMID:20696907
- Slc10a7 (solute carrier family 10 (sodium/bile acid cotransporter family), member 7): (TS20, RNA in situ) PMID:30082715
- Hopx (HOP homeobox): (TS19, knock-in reporter) PMID:12297046

Structure: trabecular myocardium
Identifier: EMAPA:36721
Parent terms: is a myocardium layer; part of cardiac muscle tissue; part of heart trabecula
